lipopolysaccharide metabolic process
Mus musculus, Gene Ontology annotations

The chemical reactions and pathways involving lipopolysaccharides, a group of related, structurally complex components of the outer membrane of Gram-negative bacteria. Lipopolysaccharides consist three covalently linked regions, lipid A, core oligosaccharide, and an O side chain. Lipid A is responsible for the toxicity of the lipopolysaccharide.

Identifier: GO:0008653
Synonyms: lipopolysaccharide metabolism; LPS metabolic process
Parent terms: is a macromolecule metabolic process; is a liposaccharide metabolic process
Child terms with annotated genes: lipopolysaccharide catabolic process (1)
Aspect: biological process
Evidence codes: IDA direct assay

Genes annotated directly (1):
- Aoah (acyloxyacyl hydrolase): acts upstream of or within, IDA PMID:15155618
